# regulation of proteolysis

Organism: Xenopus laevis
Source: Gene Ontology annotations
Aspect: biological process
Evidence codes: IEA electronic annotation

Any process that modulates the frequency, rate or extent of the hydrolysis of a peptide bond or bonds within a protein.

Genes annotated directly (2):
- traf3.L (TNF receptor associated factor 3 L homeolog): acts upstream of or within, IEA
- traf3.S (TNF receptor associated factor 3 S homeolog): acts upstream of or within, IEA

Further genes annotated to more specific terms (7):
bag6.L, bag6.S, plgrkt.L, serpine2.L, serpine2.S, tmem98.L, xiap.L

Identifier: GO:0030162
Synonyms: regulation of peptidolysis
Parent terms: is a regulation of protein metabolic process
Regulates: regulates proteolysis
Child terms with annotated genes: negative regulation of proteolysis (6); positive regulation of proteolysis (1); regulation of protein processing (2)
